Organism: Homo sapiens
Source: Harmonizome dataset DGIdb Drug Targets 2026
Set type: drug
Association: protein-drug associations by data aggregation and curation
Measurement: association by data aggregation

Genes (53):
PSMD4 PSMD13 PSMD6 PSMD8 PSMD12 PSMD11 PSMC1 PSMD3 PSMC6 PSMC5 PSMC4 PSMC3 PSMC2 PSMA3 PSMA6 PSMB10 PSMA8 PSMA2 PSMA5 PSMA1 PSMA7 PSMB3 PSMB4 PSMD7 PSMB6
PSMB7 ADRM1 PSMD2 PSME4 PSME2 PSME3 PSME1 PSMC3IP PSMF1 SEM1 PSMD5 TMSB10 PSMD10 PSMA4 PSMD1 PSMD9 PSMB9 PSMB1 PSMB5 PSMB11 PSMB2 PSMB8 PSMD14 PRB2 VEGFA
KDR NFE2L2 AR

Gene set: CARFILZOMIB
Link: https://dgidb.org/results?searchType=drug&searchTerms=CARFILZOMIB
